Organism: Schizosaccharomyces pombe
Source: PomBase single-locus phenotype annotations

Genes whose perturbation gives this phenotype (1):
- dnt1 (nucleolar protein Dnt1): dnt1delta (deletion, microscopy) PMID:22809626

Phenotype: decreased protein localization to mitotic spindle pole body during telophase
A cell phenotype observed in the vegetative growth phase of the life cycle in which the localization of a protein to the mitotic spindle pole body is decreased during telophase.
Identifier: FYPO:0002971
Synonyms: decreased protein localisation to mitotic spindle pole body during telophase; decreased protein localization to mitotic SPB during telophase; decreased protein localization to mitotic spindle pole body during mitotic telophase; decreased protein localization to spindle pole body during telophase during vegetative growth; reduced protein localization to mitotic spindle pole body during telophase
Parent terms: is a decreased protein localization to mitotic spindle pole body during mitosis
